Organism: Homo sapiens
Source: KEA3, STRING library
Content: functional partners from STRING

Associated proteins (312):
ZNF75D, SAMD5, TMSB10, NUDT21, CRTAP, SGK2, ARHGAP21, PLCB4, ITGB5, CALY, KLK6, ATF4, GTF2I, CCDC140, ZNF423, GRAP2, SNCG, NEDD8, SPRY4, CREBBP, SPART, DUS3L, C1QTNF6, RTCA, ADRA1D,
PRKCH, TRIM24, CYP7B1, EP300, TGM7, TTC27, SSH1, RAB30, PLCB1, PLCB3, IKBKG, SMARCE1, POLL, PPP3CC, BDKRB2, CDC7, RPS27A, NRAS, GCFC2, APMAP, AKAP6, PLCE1, KPNA2, RAP1B, PEG3,
CREB3L4, UMOD, ADGRD1, UBQLNL, LRBA, KIDINS220, PTPRT, ITGB3, DTNB, VSIG2, OSBP2, PSMD6, BABAM1, PRKCA, ZNF296, ATP2A3, NF1, ATPAF1, PRKCB, PKIA, C6orf47, FAU, SNRPD2, RSU1, RBKS,
PITPNM2, STAB2, ZFAND2A, CYTH2, CRIM1, DKK3, NT5DC2, ZBTB11, ZNF24, CTDP1, AKAP17A, VARS1, PSMD3, CDHR2, TBC1D16, ATF6B, KLK8, DIPK1A, PLCD1, TGFBI, MDGA1, CDH5, ADAMTS2, CAVIN3, PRKD1,
ATF1, GPATCH11, CERT1, PKD2, CCKBR, OASL, VAMP2, MGARP, PCDHGA3, TMEM145, ARMC5, VAX1, GRAP, SBNO1, RASGRF2, UBE2J1, DGKZ, PPP3CA, MYADM, HLTF, UBC, FOXO3, JUN, ZFP64, KCTD5,
RIN1, CREB5, PTGER3, AMOTL2, CARD11, ECE1, SATB2, NEDD8-MDP1, GSK3A, OSBP, PLCG1, SGPP1, CEND1, MTA3, GPR55, PLSCR3, PAK4, TMPRSS3, KBTBD6, NAA50, ITGB1, TBC1D14, PLCD4, HIC2, PMP2,
CD99, TUBGCP4, PLCD3, RAD23B, SLC31A1, GNAI3, PLAU, CALHM3, SLC13A5, TXNDC9, ADAM28, CLNS1A, PRKDC, PLCH2, NTS, ADGRG7, PLCH1, PRKAB1, SRSF7, ADGRF3, PLCG2, ARHGAP35, ZDHHC2, CHST1, NABP2,
TRPC6, PLCZ1, ISG15, MED12L, CBR1, NIF3L1, N4BP2L1, AQP9, CREB3L2, PIK3C2G, SOS1, ZNF676, FGF2, OPA3, ZMYND8, TTBK1, TSN, PLEK, BTG3, WDR3, TRIM14, UBL4B, PRKCE, ZFAND4, A1BG-AS1,
PLEKHA3, GNAQ, INMT, ITGBL1, ACOXL, NGEF, SARM1, FECH, AVPR1B, RGS14, PARVB, UBL4A, ATP6V1F, GRIA3, MRPL40, ITGB8, SQSTM1, HDAC5, PPEF2, NENF, PRKAG2, MGAT4A, PRKCG, CA8, UBB,
PCDHGA8, RASA3, PLAC8, PLCL2, CDK14, WDR54, RASA1, UBQLN2, B3GNT8, KPNB1, ITGB4, UBL7, NEK8, SAE1, PLCB2, NUDT3, UBQLN3, TBC1D5, ZZEF1, ITGB7, FAM3C, GPR37L1, HAUS7, RAP1A, TENT5C,
ATF2, PLCL1, PRKD2, UBQLN1, CD79B, DMBX1, SPRED2, P2RY14, AGK, TRIM34, MRPL46, TCIRG1, YWHAQ, CCNG1, WBP1L, MAPK8IP3, DGKI, SOAT2, MRPS34, ITGB2, YOD1, ZNHIT3, CREB3L3, CDYL, ARHGAP32,
CEP350, SUSD5, SERTAD1, GCNT2, DOCK10, WIPI2, ADAMTS4, UBQLN4, GRM6, ZIM2, YAP1, UBBP4, RAD23A, MRPL36, RAB37, UBD, CREB3, GRIK1, SLC5A5, ST3GAL6, NDUFS6, GRID1, ZIC3, GIT1, SPCS2,
EVA1C, FFAR2, DRC1, PTPRD, F11R, CREB1, MPZL2, SEPTIN3, ITGB6, SLK, CREB3L1, FBXL17

Kinase: PRKD3 (protein kinase D3)
